Organism: Xenopus tropicalis
Source: Alliance of Genome Resources disease annotations
Evidence codes: IEA electronic annotation

Associated genes (1):
- tpm1 (tropomyosin 1): implicated via orthology, IEA based on TPM1 (Hsa), Tpm1 (Mmu)

Disease: dilated cardiomyopathy 1Y
A dilated cardiomyopathy that has material basis in mutation in the TPM1 gene on chromosome 15q22.1.
Identifier: DOID:0110457
Synonyms: CMD1Y
Parent terms: is a autosomal dominant disease; is a dilated cardiomyopathy
